Organism: Homo sapiens
Source: miEAA, GO Annotations indirect mature

microRNAs (34):
- hsa-miR-1251-3p
- hsa-miR-1321
- hsa-miR-185-5p
- hsa-miR-2467-3p
- hsa-miR-29a-3p
- hsa-miR-29b-3p
- hsa-miR-29c-3p
- hsa-miR-3065-3p
- hsa-miR-3150b-3p
- hsa-miR-3688-3p
- hsa-miR-4270
- hsa-miR-4281
- hsa-miR-4306
- hsa-miR-4441
- hsa-miR-4449
- hsa-miR-4450
- hsa-miR-4481
- hsa-miR-4644
- hsa-miR-4693-3p
- hsa-miR-4739
- hsa-miR-4745-5p
- hsa-miR-4756-5p
- hsa-miR-4773
- hsa-miR-4784
- hsa-miR-503-3p
- hsa-miR-6077
- hsa-miR-6754-5p
- hsa-miR-6758-5p
- hsa-miR-6856-5p
- hsa-miR-6857-5p
- hsa-miR-7-5p
- hsa-miR-7106-5p
- hsa-miR-765
- hsa-miR-93-5p

microRNA set: guanine transport (GO:0015854)
